# sex comb development

Organism: Drosophila melanogaster
Source: Gene Ontology annotations
Aspect: biological process
Evidence codes: IGI genetic interaction; IMP mutant phenotype; TAS traceable author statement

The process whose specific outcome is the progression of the sex comb over time, from its formation to the mature structure. The sex combs are the male specific chaetae located on the prothoracic tarsal segment of the prothoracic leg.

Genes annotated directly (9):
- Asx (Additional sex combs): involved in, TAS PMID:9477319
- Cdk8 (Cyclin-dependent kinase 8): involved in, IMP PMID:17290221
- CycC (Cyclin C): involved in, IMP PMID:17290221
- dsx (doublesex): involved in, TAS PMID:11494318
- kto (kohtalo): involved in, IMP PMID:17290221
- MED17 (Mediator complex subunit 17): involved in, IGI with Scr PMID:11090137
- Scr (Sex combs reduced): involved in, IMP PMID:16299391
- skd (skuld): involved in, IGI with Scr PMID:11090137; IMP PMID:11090137; IMP PMID:17290221
- Utx (Utx histone demethylase): involved in, IMP PMID:20212086

Shown not to apply (1):
- wrd (well-rounded): involved in, IMP PMID:19563886

Identifier: GO:0045498
Parent terms: is a sensory organ development
